Disease: Large fontanelle
Species: Homo sapiens
Database: DisGeNET, all sources
UMLS: C0456132
Class: Finding

Score 0.1 to 0.3 (77):
- ACTA1 (actin alpha 1, skeletal muscle)
- ACTB (actin beta)
- ACTG1 (actin gamma 1)
- ATP7A (ATPase copper transporting alpha)
- RUNX2 (RUNX family transcription factor 2)
- CDKN1C (cyclin dependent kinase inhibitor 1C)
- COL1A1 (collagen type I alpha 1 chain)
- COL1A2 (collagen type I alpha 2 chain)
- NKX2-5 (NK2 homeobox 5)
- FGFR2 (fibroblast growth factor receptor 2)
- FOXE1 (forkhead box E1)
- FLNA (filamin A)
- GCDH (glutaryl-CoA dehydrogenase)
- GJA1 (gap junction protein alpha 1)
- HOXD13 (homeobox D13)
- HPGD (15-hydroxyprostaglandin dehydrogenase)
- HSD17B4 (hydroxysteroid 17-beta dehydrogenase 4)
- IGF2 (insulin like growth factor 2)
- INPPL1 (inositol polyphosphate phosphatase like 1)
- KCNQ1 (potassium voltage-gated channel subfamily Q member 1)
- LHX1 (LIM homeobox 1)
- LMNA (lamin A/C)
- MVK (mevalonate kinase)
- NEB (nebulin)
- SLC26A4 (solute carrier family 26 member 4)
- PEX13 (peroxisomal biogenesis factor 13)
- PEX14 (peroxisomal biogenesis factor 14)
- PIGA (phosphatidylinositol glycan anchor biosynthesis class A)
- POU1F1 (POU class 1 homeobox 1)
- PROP1 (PROP paired-like homeobox 1)
- PEX2 (peroxisomal biogenesis factor 2)
- PEX5 (peroxisomal biogenesis factor 5)
- PYCR1 (pyrroline-5-carboxylate reductase 1)
- ALDH18A1 (aldehyde dehydrogenase 18 family member A1)
- SLC5A5 (solute carrier family 5 member 5)
- HNF1B (HNF1 homeobox B)
- TG (thyroglobulin)
- THRA (thyroid hormone receptor alpha)
- THRB (thyroid hormone receptor beta)
- NKX2-1 (NK2 homeobox 1)
- TPO (thyroid peroxidase)
- TSHB (thyroid stimulating hormone subunit beta)
- TSHR (thyroid stimulating hormone receptor)
- PAX8 (paired box 8)
- LHX3 (LIM homeobox 3)
- RBM10 (RNA binding motif protein 10)
- GNPAT (glyceronephosphate O-acyltransferase)
- DCHS1 (dachsous cadherin-related 1)
- HESX1 (HESX homeobox 1)
- RECQL4 (RecQ like helicase 4)
- PTDSS1 (phosphatidylserine synthase 1)
- FIG4 (FIG4 phosphoinositide 5-phosphatase)
- ZMPSTE24 (zinc metallopeptidase STE24)
- KLHL41 (kelch like family member 41)
- SEC23A (SEC23 homolog A, COPII component)
- KCNQ1OT1 (KCNQ1 opposite strand/antisense transcript 1)
- SHPK (sedoheptulokinase)
- SETBP1 (SET binding protein 1)
- ANKRD11 (ankyrin repeat domain 11)
- DUOX2 (dual oxidase 2)
- PAM16 (presequence translocase associated motor 16)
- ALG1 (ALG1 chitobiosyldiphosphodolichol beta-mannosyltransferase)
- LMOD3 (leiomodin 3)
- FAM20C (FAM20C golgi associated secretory pathway kinase)
- ZSWIM6 (zinc finger SWIM-type containing 6)
- ALG8 (ALG8 alpha-1,3-glucosyltransferase)
- FAT4 (FAT atypical cadherin 4)
- PALB2 (partner and localizer of BRCA2)
- LHX4 (LIM homeobox 4)
- CHST14 (carbohydrate sulfotransferase 14)
- KLHL40 (kelch like family member 40)
- AMER1 (APC membrane recruitment protein 1)
- BMPER (BMP binding endothelial regulator)
- H19 (H19 imprinted maternally expressed transcript)
- IYD (iodotyrosine deiodinase)
- DUOXA2 (dual oxidase maturation factor 2)
- H19-ICR
